# PML

Organism: Homo sapiens
Source: Harmonizome dataset Pathway Commons Protein-Protein Interactions
Set type: interacting protein
Association: protein-protein associations from low-throughput or high-throughput protein-protein interaction data
Measurement: association by data aggregation

promyelocytic leukemia. The protein encoded by this gene is a member of the tripartite motif (TRIM) family. The TRIM motif includes three zinc-binding domains, a RING, a B-box type 1 and a B-box type 2, and a coiled-coil region. This phosphoprotein localizes to nuclear bodies where it functions as a transcription factor and tumor suppressor. Its expression is cell-cycle related and it regulates the p53 response to oncogenic signals. The gene is often involved in the translocation with the retinoic acid receptor alpha gene associated with acute promyelocytic leukemia (APL). Extensive alternative splicing of this gene results in several variations of the protein's central and C-terminal regions; all variants encode the same N-terminus. Alternatively spliced transcript variants encoding different isoforms have been identified. [provided by RefSeq, Jul 2008] (NCBI Entrez Gene Database, 5371)

Genes (710):
SPATA31H1, SATB1, RBFA, H2BC21, MAGI1, H2BC14, NRDC, ADNP, NCOR1, RAG1, SMYD4, YWHAZ, SUCLG1, ATG2B, CSNK1D, RCN1, CTBP1, WDR36, STAG1, NFIL3, RRM1, MATN4, BCL2, CDC26, ARID3A,
PALD1, RBL2, INSM1, SEC11C, ZNF541, LGALS7B, SNRPD2, UBR5, PHF20, TRIM69, AP4B1, CUL3, FOSL2, ANKRD2, ST6GALNAC6, DNAJB12, PPARG, SMAD7, FANCM, IGF2BP3, SIRT4, HSD17B4, BCL11B, HDAC2, BCL6,
PNN, RLF, AKAP8L, IKBKE, SEC16A, PBXIP1, STAT3, NOMO2, NFATC1, ETV3, CDC42EP1, WIPF1, CASP8AP2, ARID5B, MFHAS1, SACS, KLHL20, RNF111, RRP12, RBM34, ACIN1, ATXN3, ACTC1, ATP2A3, WDR74,
SRF, CYP2U1, NUP62, CLPB, HIRA, PCBD2, MAP2K4, WRNIP1, ZNF506, IL16, NF1, USP48, RBCK1, HK1, RUNX3, ZBTB40, IGF2BP2, H1-10, GLIS2, EP300, XAB2, RCN2, RPS2, GTF2B, SUV39H1,
PRRC2A, SIPA1L3, ABRA, DACT1, ATP5F1C, UQCRFS1, CPSF2, PUF60, PIAS2, NUP50, CDK2, LMNA, PLOD2, FBXO3, MAPK14, RBM14, SYNE1, LRP1B, USP10, DDB2, PPP6R1, SYNE2, RARA, CSNK2A3, ARFGAP1,
WDFY3, DENND6B, SMN2, CLEC11A, CNOT11, SIRT7, PPP6R3, SUMO3, AURKA, SRRM2, MIB1, PRG4, TRAP1, USP7, NAP1L4, PPA2, SHANK2, DNAJA2, PRR11, H1-1, CDKN2A, PDLIM4, BAZ1B, GEMIN2, GFPT1,
HIPK2, TSR1, PPIP5K2, ZNF586, EHHADH, NR4A1, MCF2L2, TTLL12, UBTF, MAPK11, NUMA1, RRP1B, MRGBP, SP100, IK, TEX2, DNAJA3, DICER1, HELZ, AHNAK, DHX58, CALU, HDAC6, ERP44, NPTX2,
CLK3, DNAJA1, SDF4, ARNT, FOXO1, KARS1, RANBP2, GATA2, AIFM1, PADI2, KCNG3, CACNA1G, LBX2, YAF2, CKAP4, TPR, IKZF1, BDH1, ABCA9, KMT2A, SUMO2, CREBBP, FRMD6, HHIP, H3-3A,
PIAS1, TDG, CDK6, OGDH, ATR, LPCAT1, TNFRSF18, SSBP2, PREX2, FKBP1A, TRPM1, AIMP2, LRPAP1, ATXN1, YWHAE, PLA2G4A, FOXC2, LIMS1, TUBB6, RPRD2, MTRF1, TCF4, PSMC1, MED7, ZFHX3,
TGFBR1, LUZP1, POLR2B, CEP170, SF3A1, ZMYM3, ECT2, ZC3H18, RIMS2, MYCBP2, OBI1, ELF4, CBFB, NUP98, RAD51, CHEK2, RBBP7, RB1, SMARCA5, KLF10, TRRAP, PAXBP1, ZNF354B, RUNX2, CHD4,
SIRT6, MCAT, FAM117B, NR2C1, BICRA, SH3RF1, TRIM27, DNAJB11, SMTN, AJAP1, USP36, FN1, PRKAR1B, DIRAS2, ATAD2, MDN1, SMC6, SNRPF, HHEX, SUGT1, SENP2, SIRT3, EHMT2, SMC3, OPHN1,
SAMD9L, EZH2, XPO1, DDX51, LGALS1, TPH1, CDC37, BRD10, FOS, PSME3, DYNLRB1, H2AC4, RBM39, CPSF1, PLCG1, TBX2, SERPINH1, BAG2, MXD1, TUBA4A, STOM, SLC25A42, ZZEF1, TTC27, EGFR,
NDUFA10, TMEM131L, TBL2, UBE2U, CSNK2B, POLR2A, SIAH1, CDV3, NUP153, PRPF6, HTT, PRKDC, GEMIN5, UTP6, ASCC3, SAP130, SLC1A2, CNTN5, QPCTL, YWHAH, CHAF1B, TOPBP1, RACK1, ITGAL, DDX41,
HNRNPA1, NOP56, TNS2, RFX7, SUZ12, KANK2, HEATR1, PCBP2, TGIF1, RCOR2, FLNA, BCLAF1, NOP2, CENPF, IER3, RBFOX2, ADH1B, RAD50, MAP1A, RPP30, YBX2, ARIH2, SIRT5, FAF2, H2AZ1,
YWHAG, PAXIP1, TP53, JAK1, HNRNPU, ARID1B, ATM, DNTTIP2, NCOA2, HCFC2, MAPK3, MKI67, SAFB, CSNK2A1, SAP30, ADAMTS20, ZMYM2, NUFIP2, CPT1A, MCTP2, PTBP1, MTOR, USP47, ABCA1, AHNAK2,
ZC3H7B, CHD8, PHIP, SLC25A10, MAP3K5, HNRNPC, DDX24, RBX1, NXF1, CDK1, MCCC2, DUSP15, NUP85, CSF1, ALPP, TERT, SUMO1, WDR33, NUP133, YWHAQ, RBM22, ZBTB18, ABCB1, MYC, AGPAT1,
AGK, MRPL14, KIAA0319, POLR2E, PPAN, GSK3B, LRRK2, FRMPD4, ZBTB16, USP9X, BEND3, NR3C1, POP4, RBBP4, SGO2, ALPK3, ARID4B, ASF1A, RUVBL2, OTUD4, KPNA2, CEP55, MCM4, MAGEA2, PITX2,
KDM1A, ZNF326, PDCD11, ATXN2, UBE3A, IFIT1, MUC5AC, MAF, TP63, SP1, PSMB7, RANBP1, FZR1, GABRR1, IQCB1, LRCH4, CENPV, HUWE1, BPTF, ZNF740, ERBIN, CYBA, SIRT2, RPS21, BAHCC1,
TNR, MAP7D1, UBC, MAGEB10, FERMT3, OGT, DNAJB6, MBD1, HADHB, PCGF2, BUB1, TAF2, CSMD2, MAIP1, RBM10, TUFM, MYO1D, SF3B2, SMAD2, DYNC1LI1, SH3GL1, MYB, SAFB2, MAST4, H2AX,
RIF1, TP73, SAP25, DPM1, SQOR, ZNF703, MAX, TGFB1, IMMT, CBX3, FZD10, HSP90AA1, PLSCR1, MSH6, CHFR, SMC1A, GEMIN4, MRTFA, PLAGL1, RPL26L1, RBM28, TGFB3, POLR3A, CROCC, CAVIN3,
TUBB3, XYLT1, UBA1, DNAH8, MRTO4, EPC1, SBNO2, NAV3, CEBPZ, RXRA, RPL11, LCN12, KIF20B, TMPRSS11A, RANGAP1, PSMD2, SKI, RFC1, HOXA10, FAS, SNX19, SDHA, TNPO1, CUL1, GCN1,
DDX20, RBM12B-AS1, NAIP, BRMS1, RBM33, EXOSC1, PDS5B, TENM2, HSPB1, CAD, PHF6, MIDEAS, SNW1, EIF4E, MED12L, SF1, THRA, HSP90AB1, MEIS1, SPI1, DDX27, RNF4, UBE2I, ATXN2L, RALGAPA1,
MAP3K7, SMAD3, SHE, UTP4, HJURP, TGFBR2, GCFC2, AXIN1, RBBP6, RUNX1, CALCOCO2, STRAP, JUN, SEH1L, EBNA1BP2, SART1, CNOT4, OBSCN, SETDB1, THRAP3, NPM1, RFC4, SMARCA4, NPC1L1, NFKB1,
PSMA3, HDAC7, SIN3A, SKP1, TOPORS, DNAJB2, SUCLG2, RPS16, C4A, LOX, FASTKD1, H3C2, SMC4, AKAP8, RAB11FIP5, DDX3X, KALRN, PPP2R3B, SENP6, POLG, DHX30, PLEKHH1, TRIM28, MAP3K1, PIN1,
RPS27L, LMNB1, DAXX, TTF2, KIF12, TRAK1, GPR158, TRIM24, PAWR, MATR3, MYO18A, DFFA, DDX47, PDHA2, BANP, SIRT1, ATF7IP, CDK4, CCM2L, DKC1, E2F4, TPP1, SNRNP40, HDAC1, UHRF1,
DENND3, CDK5RAP2, PKM, ATF2, KAT5, ATP6V1D, NPR1, TXN, ZRANB2, PGD, TIMM50, HSD17B12, NCOR2, SETX, CLSTN1, TSLIG3A, YBX3, YAP1, UTP18, ZNF106, SIAH2, ERLIN2, ELFN1, GTF3C4, CEP57,
ZC3HAV1, HDAC3, ACACB, DIP2B, CTNNB1, ATRX, HNRNPH1, TERF2, UBA52, TP53BP1, MUC3A, RELA, TMPO, PLAA, HOXB5, SIN3B, SMARCC1, TRABD2A, CFAP91, ATP5PO, MLF2, MAPK1, HDAC11, SON, CALD1,
TERF2IP, ZFR, TFIP11, CCT3, ETV5, TOP3A, RNF125, CCNT1, PES1, ARG1, WRN, ZFYVE9, DDX19A, ACACA, NUCLEOLIN, YLPM1, AIFM2, EP400, CCT4, XKRX, EIF3E, ETV6, PFDN2, ANLN, NUP93,
AGPS, UTP14A, IFIT3, BRWD1, CTR9, IL1B, TOP2B, CFL1, MDM2, MAPK7

Link: http://www.ncbi.nlm.nih.gov/gene/5371
